GO term: negative regulation of cholesterol import
Species: Canis lupus familiaris
Database: Gene Ontology annotations
Description: Any process that decreases the rate, frequency or extent of cholesterol import. Cholesterol import is the directed movement of cholesterol into a cell or organelle.
Identifier: GO:0060621
Parent terms: is a negative regulation of cholesterol transport; is a regulation of cholesterol import
Regulates: negatively regulates cholesterol import
Aspect: biological process
Evidence codes: IEA electronic annotation

Genes annotated directly (1):
- APOA2 (apolipoprotein A2): involved in, IEA
